Relations of Homo sapiens SLC35C1 in MSigDB transcription factor motif sets, through Pathway Commons

SLC35C1 has its expression controlled by ETS2; ETV4; STAT6; ZBTB14.